GO term: perikaryon
Species: Macaca mulatta
Database: Gene Ontology annotations
Description: The portion of the cell soma (neuronal cell body) that excludes the nucleus.
Identifier: GO:0043204
Parent terms: is a cellular anatomical structure; part of neuronal cell body
Aspect: cellular component
Evidence codes: IBA biological aspect of ancestor; IEA electronic annotation; ISS sequence or structural similarity

Genes annotated directly (8):
- TH (tyrosine hydroxylase): is active in, IBA | located in, IEA
- SLC5A7 (solute carrier family 5 member 7): is active in, IBA
- APP (amyloid beta precursor protein): located in, IEA; ISS
- ELAVL4 (ELAV like RNA binding protein 4): located in, IEA | is active in, IBA
- GIGYF2 (GRB10 interacting GYF protein 2): is active in, IBA | located in, IEA
- OPRM1 (opioid receptor mu 1): located in, IEA; ISS
- A0A5F7ZV16: is active in, IBA
- GHRH (growth hormone releasing hormone): is active in, IBA

Genes annotated directly: located in, IEA (69):
AMIGO1, ASTN2, ATOH7, AZIN2, CACNA1C, CDK5R1, CIB1, CPLX1, CPLX2, CPNE5, CPNE6, CRMP1, CTNND2, DBNL, DHX36, DIP2B, ENO2, EPM2A, FCHSD1, FMR1, G3BP1, GAP43, GLRA1, HDAC6, HOGA1,
KCNA1, KCNA2, KCNB1, KCNB2, KCND2, KCNE3, KCNK1, KLHL24, KNDC1, LOC708538, LOC715795, LRIT3, LRRK2, MYO1D, NEURL1, NEUROG1, NGFR, NYX, OPRD1, OPRK1, OPRL1, PI4K2A, PTPRS, RACK1, RGS8,
RNF112, RTN4R, RTN4RL1, RTN4RL2, SCN1B, SEMA4F, SHTN1, SIRT2, SLC2A3, SMN1, SORCS2, SYAP1, TMEM100, TMEM266, TOP1, UBE2D4, UBXN2A, WDFY3, ZPR1
